Organism: Drosophila melanogaster
Source: Alliance of Genome Resources curated wild-type expression

Genes expressed here (1):
- ChAT (Choline acetyltransferase): (adult stage, in situ reporter) PMID:8586966

Further genes annotated to more specific terms (3):
- Gr68a (Gustatory receptor 68a)
- elav (embryonic lethal abnormal vision)
- dsx (doublesex)

Structure: male terminalia sensillum
Any sensillum (FBbt:00007152) that is part of some male terminalia (FBbt:00004835).
Identifier: FBbt:00004469
Parent terms: is a adult abdominal sensillum; is a male-specific anatomical entity; part of male terminalia
Child terms with annotated genes: surstylar tooth (3); surstylar long bristle (1); hypandrial bristle (2)
